# DG(22:5(7Z,10Z,13Z,16Z,19Z)/20:4(8Z,11Z,14Z,17Z)/0:0)

Organism: Homo sapiens
Source: Harmonizome dataset HMDB Metabolites of Enzymes
Set type: metabolite
Association: protein-metabolite associations by manual literature curation
Measurement: association by literature curation

Genes (120):
- PLCD4 (phospholipase C delta 4)
- LIPE (lipase E, hormone sensitive type)
- PNLIPRP1 (pancreatic lipase related protein 1)
- ARHGEF28 (Rho guanine nucleotide exchange factor 28)
- PRKD1 (protein kinase D1)
- PNPLA3 (patatin like domain 3, 1-acylglycerol-3-phosphate O-acyltransferase)
- AKAP13 (A-kinase anchoring protein 13)
- PNPLA4 (patatin like domain 4, phospholipase and triacylglycerol lipase)
- TRPC7 (transient receptor potential cation channel subfamily C member 7)
- ARHGEF2 (Rho/Rac guanine nucleotide exchange factor 2)
- CHN2 (chimerin 2)
- VAV1 (vav guanine nucleotide exchange factor 1)
- RAF1 (Raf-1 proto-oncogene, serine/threonine kinase)
- PLPP1 (phospholipid phosphatase 1)
- ROCK1 (Rho associated coiled-coil containing protein kinase 1)
- KSR2 (kinase suppressor of ras 2)
- MOGAT3 (monoacylglycerol O-acyltransferase 3)
- CDIPT (CDP-diacylglycerol--inositol 3-phosphatidyltransferase)
- ARAF (A-Raf proto-oncogene, serine/threonine kinase)
- RASGRP1 (RAS guanyl releasing protein 1)
- PRKCE (protein kinase C epsilon)
- UNC13C (unc-13 homolog C)
- DGKB (diacylglycerol kinase beta)
- STAC3 (SH3 and cysteine rich domain 3)
- CHN1 (chimerin 1)
- BRAF (B-Raf proto-oncogene, serine/threonine kinase)
- PLEKHM1P1 (pleckstrin homology and RUN domain containing M1 pseudogene 1)
- DGAT2 (diacylglycerol O-acyltransferase 2)
- DAGLA (diacylglycerol lipase alpha)
- PLCB3 (phospholipase C beta 3)
- PLCH1 (phospholipase C eta 1)
- PLEKHM3 (pleckstrin homology domain containing M3)
- PRKCD (protein kinase C delta)
- PLCD1 (phospholipase C delta 1)
- PRKCI (protein kinase C iota)
- PLPP3 (phospholipid phosphatase 3)
- PGS1 (phosphatidylglycerophosphate synthase 1)
- PNLIP (pancreatic lipase)
- AGK (acylglycerol kinase)
- TRPC3 (transient receptor potential cation channel subfamily C member 3)
- LIPG (lipase G, endothelial type)
- MOGAT2 (monoacylglycerol O-acyltransferase 2)
- MYO9B (myosin IXB)
- PLCE1 (phospholipase C epsilon 1)
- PLCH2 (phospholipase C eta 2)
- DEF8 (differentially expressed in FDCP 8 homolog)
- LPL (lipoprotein lipase)
- DGKD (diacylglycerol kinase delta)
- PRKD2 (protein kinase D2)
- DGKI (diacylglycerol kinase iota)
- RASGRP4 (RAS guanyl releasing protein 4)
- PLPP2 (phospholipid phosphatase 2)
- RACGAP1 (Rac GTPase activating protein 1)
- ARHGAP29 (Rho GTPase activating protein 29)
- DGKH (diacylglycerol kinase eta)
- PRKCZ (protein kinase C zeta)
- PCYT1A (phosphate cytidylyltransferase 1A, choline)
- CEL (carboxyl ester lipase)
- CIT (citron rho-interacting serine/threonine kinase)
- LIPC (lipase C, hepatic type)
- LIPF (lipase F, gastric type)
- SGMS1 (sphingomyelin synthase 1)
- CDS1 (CDP-diacylglycerol synthase 1)
- DGKG (diacylglycerol kinase gamma)
- DGKQ (diacylglycerol kinase theta)
- PDZD8 (PDZ domain containing 8)
- PLCZ1 (phospholipase C zeta 1)
- VAV3 (vav guanine nucleotide exchange factor 3)
- RAPGEF2 (Rap guanine nucleotide exchange factor 2)
- PLEKHM1 (pleckstrin homology and RUN domain containing M1)
- DGAT1 (diacylglycerol O-acyltransferase 1)
- STAC (SH3 and cysteine rich domain)
- DGKE (diacylglycerol kinase epsilon)
- SGMS2 (sphingomyelin synthase 2)
- DGKA (diacylglycerol kinase alpha)
- GMIP (GEM interacting protein)
- KSR1 (kinase suppressor of ras 1)
- PRKCB (protein kinase C beta)
- RASSF1 (Ras association domain family member 1)
- PITPNM1 (phosphatidylinositol transfer protein membrane associated 1)
- CDS2 (CDP-diacylglycerol synthase 2)
- PLCD3 (phospholipase C delta 3)
- PRKCH (protein kinase C eta)
- PRKD3 (protein kinase D3)
- DAGLB (diacylglycerol lipase beta)
- MOGAT1 (monoacylglycerol O-acyltransferase 1)
- DGAT2L6 (diacylglycerol O-acyltransferase 2 like 6)
- TNS2 (tensin 2)
- AWAT2 (acyl-CoA wax alcohol acyltransferase 2)
- CDC42BPG (CDC42 binding protein kinase gamma)
- UNC13B (unc-13 homolog B)
- PLCG1 (phospholipase C gamma 1)
- ARHGAP45 (Rho GTPase activating protein 45)
- PLCG2 (phospholipase C gamma 2)
- VAV2 (vav guanine nucleotide exchange factor 2)
- PRKCA (protein kinase C alpha)
- PRKCQ (protein kinase C theta)
- CDC42BPA (CDC42 binding protein kinase alpha)
- PLCB1 (phospholipase C beta 1)
- DGKZ (diacylglycerol kinase zeta)
- RASGRP3 (RAS guanyl releasing protein 3)
- RASSF5 (Ras association domain family member 5)
- PNPLA2 (patatin like domain 2, triacylglycerol lipase)
- PRKCG (protein kinase C gamma)
- CHPT1 (choline phosphotransferase 1)
- PNLIPRP3 (pancreatic lipase related protein 3)
- PLCB2 (phospholipase C beta 2)
- UNC13A (unc-13 homolog A)
- ROCK2 (Rho associated coiled-coil containing protein kinase 2)
- PLCB4 (phospholipase C beta 4)
- AWAT1 (acyl-CoA wax alcohol acyltransferase 1)
- SNTG1 (syntrophin gamma 1)
- PNLIPRP2 (pancreatic lipase related protein 2 (gene/pseudogene))
- STAC2 (SH3 and cysteine rich domain 2)
- GAL3ST1 (galactose-3-O-sulfotransferase 1)
- TRPC6 (transient receptor potential cation channel subfamily C member 6)
- DGKK (diacylglycerol kinase kappa)
- CDC42BPB (CDC42 binding protein kinase beta)
- RASGRP2 (RAS guanyl releasing protein 2)
- MYO9A (myosin IXA)

Link: http://www.hmdb.ca/metabolites/HMDB07751
